Organism: Arabidopsis thaliana
Source: Gene Ontology annotations
Aspect: biological process
Evidence codes: IEA electronic annotation; IEP expression pattern; IMP mutant phenotype

Genes annotated directly (11):
- BAC2 (Mitochondrial substrate carrier family protein): acts upstream of or within, IEP PMID:20172963
- MPK4 (MAP kinase 4): acts upstream of or within, IMP PMID:15358537
- SK13: acts upstream of or within, IEP PMID:12376626
- CGL1 (alpha-1,3-mannosyl-glycoprotein beta-1,2-N-acetylglucosaminyltransferase): acts upstream of or within, IMP PMID:18408158
- SK42 (shaggy-like kinase 42): acts upstream of or within, IEP PMID:12376626
- HSP17.6A (heat shock protein 17.6A): acts upstream of or within, IMP PMID:11576425
- CYSB (cystatin B): acts upstream of or within, IMP PMID:18523728 | involved in, IEA
- CYSA (cystatin A): acts upstream of or within, IMP PMID:18523728 | involved in, IEA
- S1P (SITE-1 protease): acts upstream of or within, IMP PMID:17662035
- FUS6 (COP9 signalosome complex subunit 1): acts upstream of or within, IEP PMID:12376626
- ATMAP4K ALPHA1 (Protein kinase superfamily protein): acts upstream of or within, IEP PMID:12376626

Further genes annotated to more specific terms (62):
- ASN2 (asparagine synthetase 2)
- AT2G41130 (basic helix-loop-helix (bHLH) DNA-binding superfamily protein)
- AT2G42080 (Chaperone DnaJ-domain superfamily protein)
- AT3G56770 (basic helix-loop-helix (bHLH) DNA-binding superfamily protein)
- AT4G04340 (ERD (early-responsive to dehydration stress) family protein)
- AT4G20310 (Peptidase M50 family protein)
- ATHAL3B (Flavoprotein)
- BZIP17 (Basic-leucine zipper (bZIP) transcription factor family protein)
- BZIP24 (basic leucine zipper 24)
- CBL1 (calcineurin B-like protein 1)
- CBL10 (calcineurin B-like protein 10)
- CBL2 (calcineurin B-like protein 2)
- CBL3 (calcineurin B-like 3)
- CBL5 (calcineurin B-like protein 5)
- CBL6 (calcineurin B-like protein 6)
- CBL7 (calcineurin B-like protein 7)
- CBL8 (calcineurin B-like protein 8)
- CBL9 (calcineurin B-like protein 9)
- CESA1 (cellulose synthase 1)
- CEST (death domain associated protein)
- CIPK16 (CBL-interacting protein kinase 16)
- CORI3 (Tyrosine transaminase family protein)
- CP1
- DELTA-OAT (ornithine-delta-aminotransferase)
- EBS5 (HCP-like superfamily protein)
- EHD1 (EPS15 homology domain 1)
- EMF1 (embryonic flower 1 (EMF1))
- GH9A1 (glycosyl hydrolase 9A1)
- GMII (golgi alpha-mannosidase II)
- GSK1 (GSK3/SHAGGY-like protein kinase 1)
- HAL3A (HAL3-like protein A)
- HVA22A (HVA22 homologue A)
- HVA22B (HVA22 homologue B)
- HVA22C (HVA22 homologue C)
- HVA22D (HVA22 homologue D)
- HVA22E (HVA22 homologue E)
- LSM1A (Small nuclear ribonucleoprotein family protein)
- LSM1B (Small nuclear ribonucleoprotein family protein)
- LTI78 (low-temperature-responsive protein 78 (LTI78) / desiccation-responsive protein 29A (RD29A))
- LTL1 (Li-tolerant lipase 1)
- NAC042 (NAC domain containing protein 42)
- NCED3 (nine-cis-epoxycarotenoid dioxygenase 3)
- NIG1 (calcium-binding transcription factor NIG1)
- NKS1 (ubiquitin-associated protein (DUF1068))
- P5CS1 (delta1-pyrroline-5-carboxylate synthase 1)
- P5CS2 (delta 1-pyrroline-5-carboxylate synthase 2)
- PTR3 (peptide transporter 3)
- RABA1b (RAB GTPase homolog A1B)
- RCI2A (Low temperature and salt responsive protein family)
- RCI3 (Peroxidase superfamily protein)
- RHL41 (C2H2-type zinc finger family protein)
- RSR4 (Aldolase-type TIM barrel family protein)
- SIP3 (SOS3-interacting protein 3)
- SK 11 (shaggy-related kinase 11)
- SLT1 (HSP20-like chaperones superfamily protein)
- SOS3 (Calcium-binding EF-hand family protein)
- SOS4 (pfkB-like carbohydrate kinase family protein)
- TIL (temperature-induced lipocalin)
- UGT74E2 (Uridine diphosphate glycosyltransferase 74E2)
- ZF1 (zinc-finger protein 1)
- ZF2 (zinc-finger protein 2)
- ZF3 (zinc-finger protein 3)

GO term: hyperosmotic response
Any process that results in a change in state or activity of a cell or an organism (in terms of movement, secretion, enzyme production, gene expression, etc.) as a result of detection of, or exposure to, a hyperosmotic environment, i.e. an environment with a higher concentration of solutes than the organism or cell.
Identifier: GO:0006972
Synonyms: HOG response; hypertonic response; response to hypertonicity
Parent terms: is a response to osmotic stress
Child terms with annotated genes: hyperosmotic salinity response (62); cellular hyperosmotic response (3)
